Organism: Caenorhabditis elegans
Source: Gene Ontology annotations
Aspect: biological process
Evidence codes: IBA biological aspect of ancestor; IEA electronic annotation; IMP mutant phenotype; NAS non-traceable author statement; TAS traceable author statement

Genes annotated directly (7):
- abcf-3 (ABC transporter domain-containing protein): involved in, IMP PMID:25101958
- cpb-1 (Cytoplasmic polyadenylation element-binding protein 1): involved in, TAS PMID:11040214; IEA
- gcn-1 (TOG domain-containing protein): involved in, IMP PMID:25101958; IBA
- gld-3 (Defective in germ line development protein 3): involved in, NAS PMID:19461891
- gls-1 (Germline survival defective-1): involved in, NAS PMID:19461891
- let-363 (Target of rapamycin homolog): involved in, IMP PMID:12225660
- puf-8 (PUM-HD domain-containing protein): involved in, TAS PMID:12546787

Genes annotated directly: involved in, IEA (6):
- cpb-2 (Cytoplasmic polyadenylation element-binding protein 2)
- egl-45
- nos-1 (Nanos-type domain-containing protein)
- cpb-3 (Cytoplasmic polyadenylation element-binding protein 3)
- nos-2 (Nanos-type domain-containing protein)
- nos-3 (Nanos-type domain-containing protein)

Genes annotated directly: involved in, IBA (6):
mrpl-1 metl-18 gex-2 msi-1 puf-12 mrpl-4

Complexes and other annotated entities (1):
- gls-1-gld-3 complex: involved in, NAS PMID:19461891

Further genes annotated to more specific terms (80):
- ncl-1 (B box-type domain-containing protein;B-box type zinc finger protein ncl-1;RING-type E3 ubiquitin transferase)
- ZK1010.2 (DUF155 domain-containing protein)
- puf-6 (Pumilio domain-containing protein 6)
- Y116A8C.20 (C3H1-type domain-containing protein)
- ccch-2 (C3H1-type domain-containing protein)
- eif-3.G
- Y43B11AR.3 (TruB_N domain-containing protein)
- let-711 (CCR4-NOT transcription complex subunit let-711)
- eif-3.K
- fog-2 (F-box domain-containing protein)
- mex-6 (Zinc finger protein mex-6)
- metl-5 (rRNA N(6)-adenosine-methyltransferase metl-5)
- K08D12.3 (CCHC-type domain-containing protein)
- rpl-5 (Large ribosomal subunit protein uL18)
- F38C2.7 (C3H1-type domain-containing protein)
- ZK1236.1
- gyf-1 (GYF domain-containing protein gyf-1)
- ccch-1 (C3H1-type domain-containing protein)
- C17G10.1 (uS12 prolyl 3-hydroxylase)
- fib-1 (rRNA 2'-O-methyltransferase fibrillarin)
- lin-41 (Protein lin-41)
- unc-62 (Homeobox protein unc-62)
- Y60A9.3 (C3H1-type domain-containing protein)
- cgh-1 (ATP-dependent RNA helicase cgh-1)
- acr-2 (Acetylcholine receptor subunit beta-type acr-2)
- egc-2 (CCHC-type domain-containing protein)
- sup-26 (RRM domain-containing protein)
- ZC190.4 (SAM domain-containing protein)
- zyg-1 (putative serine/threonine-protein kinase zyg-1)
- pha-4 (Defective pharyngeal development protein 4)
- efsc-1 (Tr-type G domain-containing protein)
- oma-1 (CCCH-type zinc finger protein oma-1)
- pek-1
- nck-1 (NCK (Non-Catalytic region of tyrosine Kinase) adaptor protein family)
- moe-3 (CCCH-type zinc finger protein moe-3)
- jmjd-4 (Jumonji domain-containing protein 4)
- pos-1 (RNA-binding protein pos-1)
- nsun-1 (26S rRNA (cytosine-C(5))-methyltransferase nsun-1)
- mrpl-13 (Ribosomal protein L13)
- mex-1 (C3H1-type domain-containing protein)
- F54B8.4 (Small, acid-soluble spore protein gamma-type)
- Y116A8C.19 (C3H1-type domain-containing protein)
- C35D6.4 (C3H1-type domain-containing protein)
- ife-2
- taco-1 (Transcriptional regulatory protein)
- oma-2 (CCCH-type zinc finger protein oma-2)
- larp-1 (La-related protein 1)
- mxt-1
- fbf-2 (Fem-3 mRNA-binding factor 2)
- efk-1 (Eukaryotic elongation factor 2 kinase)
- secs-1 (O-phosphoseryl-tRNA(Sec) selenium transferase)
- ruvb-1 (RuvB-like 1)
- gld-1 (Female germline-specific tumor suppressor gld-1)
- mex-5 (Zinc finger protein mex-5)
- puf-9 (PUM-HD domain-containing protein)
- rack-1 (Small ribosomal subunit protein RACK1)
- daz-1 (DAZ protein 1)
- rpl-13A (Large ribosomal subunit protein uL13)
- larp-5 (HTH La-type RNA-binding domain-containing protein)
- Y38E10A.8 (Protein kinase domain-containing protein)
- dct-13 (C3H1-type domain-containing protein)
- C23G10.2 (RutC family protein C23G10.2)
- ZK512.4 (Signal recognition particle 9 kDa protein)
- patr-1 (Protein PAT1 homolog 1)
- pie-1 (Pharynx and intestine in excess protein 1)
- impt-1 (Protein IMPACT homolog)
- F44A2.5 (MIF4G domain-containing protein)
- ain-2 (ALG-1)
- gla-3 (C3H1-type domain-containing protein)
- eif-3.B
- smg-4 (UPF3 domain-containing protein)
- dap-1 (mammalian cell Death Associated Protein related)
- fbf-1 (Fem-3 mRNA-binding factor 1)
- mma-1 (Leucine-rich PPR motif-containing protein, mitochondrial)
- ssb-1 (Lupus La protein)
- ain-1 (ALG-1 INteracting protein)
- mex-3 (Growth-regulating factor;K Homology domain-containing protein)
- ifet-1 (Translational repressor ifet-1)
- gcn-2
- ccch-5 (C3H1-type domain-containing protein)

GO term: regulation of translation
Any process that modulates the frequency, rate or extent of the chemical reactions and pathways resulting in the formation of proteins by the translation of mRNA or circRNA.
Identifier: GO:0006417
Synonyms: regulation of protein anabolism; regulation of protein biosynthesis; regulation of protein formation; regulation of protein synthesis
Parent terms: is a post-transcriptional regulation of gene expression; is a regulation of protein metabolic process
Regulates: regulates translation
Child terms with annotated genes: regulation of translational initiation (12); regulation of translational elongation (2); regulation of translational termination (2); translational readthrough (2); negative regulation of translation (53); regulation of translation in response to stress (3); positive regulation of translation (26); regulation of mitochondrial translation (4); regulation of translation at synapse (1); regulation of cytoplasmic translation (10)
